# Ras gtpase superfamily (RAS-SF)

Organism: Drosophila melanogaster
Source: FlyBase gene groups

Ras gtpases (RAS) (15):
- CG13375 (uncharacterized protein)
- CG14669 (uncharacterized protein)
- CG30158 (uncharacterized protein)
- CG42541 (uncharacterized protein)
- CG5160 (uncharacterized protein)
- CG8500 (uncharacterized protein)
- CG8519 (uncharacterized protein)
- CG8641 (uncharacterized protein)
- Rala (Ras-like protein A)
- Rap1 (Rap1 GTPase)
- Rap2l (Ras-associated protein 2-like)
- Ras64B (Ras oncogene at 64B)
- Ras85D (Ras oncogene at 85D)
- Rheb (Ras homolog enriched in brain)
- Ric (Ras-related protein interacting with calmodulin)

Rag gtpase complex (RAG) (2):
- RagC-D (Ras-related GTP binding C/D)
- RagA-B (Ras-related GTP binding A/B)

Arf gtpases (ARF) (16):
- Arf1 (ADP ribosylation factor 1)
- Arf4 (ADP ribosylation factor 4)
- Arf6 (ADP ribosylation factor 6)
- Arfrp1 (ADP-ribosylation factor related protein 1)
- Arl1 (ADP ribosylation factor-like 1)
- Arl2 (ADP ribosylation factor-like 2)
- Arl4 (ADP ribosylation factor-like 4)
- Arl5 (ADP-ribosylation factor-like 5)
- Arl6 (ADP ribosylation factor-like 6)
- Arl8 (ADP ribosylation factor-like 8)
- CG11356 (uncharacterized protein)
- CG13692 (uncharacterized protein)
- CG17819 (uncharacterized protein)
- CG4789 (uncharacterized protein)
- dnd (dead end)
- Sar1 (Secretion-associated Ras-related 1)

Ran gtpases (RAN) (2):
- Ran (Ran)
- Ran-like (Ran-like)

Rab gtpases (RAB) (33):
- Rab1 (Rab1)
- Rab10 (Rab10)
- Rab11 (Rab11)
- Rab14 (Rab14)
- Rab18 (Rab18)
- Rab19 (Rab19)
- Rab2 (Rab2)
- Rab21 (Rab21)
- Rab23 (Rab23)
- Rab26 (Rab26)
- Rab27 (Rab27)
- Rab3 (Rab3)
- Rab30 (Rab30)
- Rab32 (Rab32)
- Rab35 (Rab35)
- Rab39 (Rab39)
- Rab4 (Rab4)
- Rab40 (Rab40)
- Rab5 (Rab5)
- Rab6 (Rab6)
- Rab7 (Rab7)
- Rab8 (Rab8)
- Rab9 (Rab9)
- Rab9D (Rab at 9D)
- Rab9Db (Rab at 9Db)
- Rab9E (Rab at 9E)
- Rab9Fa (Rab at 9Fa)
- Rab9Fb (Rab at 9Fb)
- RabX1 (RabX1)
- RabX2 (RabX2)
- RabX4 (RabX4)
- RabX5 (RabX5)
- RabX6 (RabX6)

Rgk gtpases (RGK) (3):
- Rgk3 (Rad, Gem/Kir family member 3)
- Rgk2 (Rad, Gem/Kir family member 2)
- Rgk1 (Rad, Gem/Kir family member 1)

Rho gtpases (RHO) (9):
- Miro (Mitochondrial Rho)
- RhoBTB (Rho-related BTB domain containing)
- RhoL (Rho-like)
- Mtl (Mig-2-like)
- Rac2 (Rac2)
- RhoU (RhoU)
- Rho1 (Rho1)
- Cdc42 (Cell division cycle 42)
- Rac1 (Rac1)

Identifier: FBgg0000323
Parent terms: subgroup of Gtpases (GTPASE)
Child terms with annotated genes: Ras gtpases (RAS) (15); Rag gtpase complex (RAG) (2); Arf gtpases (ARF) (16); Ran gtpases (RAN) (2); Rab gtpases (RAB) (33); Rgk gtpases (RGK) (3); Rho gtpases (RHO) (9)
